Organism: Homo sapiens
Source: Enrichr library DSigDB
Set type: genes related to a drug: targets, kinase assay hits, perturbation signatures and literature links
Resource: http://tanlab.ucdenver.edu/DSigDB/DSigDBv1.0/

Genes (64):
CYGB, TNF, NR1I2, DRD2, CASP3, ATP1B1, RYR1, ABCG2, ABCB1, NFKBIL1, ACE, BBS9, PLCB4, DECR1, CYP3A4, RECQL, HLP, CDT1, PLXNA3, PR@, GPX1, TP53, ADCY8, SLC22A2, F9,
MAPK3, KNG1, CYP2B6, DDR2, ACSM3, SLC22A3, PRDX2, SCD, CASQ2, ABCC2, PPIG, LDHA, HK1, CYP2C8, ROS1, AURKB, BANF1P1, BCL2, SPARC, PRRT2, TDP1, GCG, CACNA1S, ACOX2, TRAPPC9,
SLC22A1, SLC25A20, WLS, ATP8A2, AGT, INS, DRD3, KRIT1, ABCC3, TYRP1, ABCA1, RHO, KCNH2, IL6

Gene set: Verapamil hydrochloride BOSS
